Organism: Drosophila melanogaster
Source: Gene Ontology annotations
Aspect: biological process
Evidence codes: IMP mutant phenotype

Genes annotated directly (1):
- cuff (cutoff): involved in, IMP PMID:28420675

GO term: snoRNA transcription by RNA polymerase II
The synthesis of small nucleolar RNA (snoRNA) from a DNA template by RNA polymerase II, originating at an RNA polymerase II promoter.
Identifier: GO:0001015
Synonyms: snoRNA transcription from an RNA polymerase II promoter
Parent terms: is a transcription by RNA polymerase II; is a sno(s)RNA transcription
